Organism: Canis lupus familiaris
Source: Gene Ontology annotations
Aspect: cellular component
Evidence codes: IBA biological aspect of ancestor; IEA electronic annotation; ISS sequence or structural similarity

Genes annotated directly (8):
- TUBG1 (tubulin, gamma 1): is active in, IBA | located in, IEA; ISS
- CTNNB1 (catenin beta 1): located in, IEA; ISS
- UNC119 (unc-119 lipid binding chaperone): is active in, IBA | located in, IEA; ISS
- JTB (jumping translocation breakpoint): colocalizes with, IBA; IEA | located in, IEA
- RAB8A (RAB8A, member RAS oncogene family): located in, ISS
- CCDC66 (coiled-coil domain containing 66): located in, IEA; ISS
- RAB11A (RAB11A, member RAS oncogene family): colocalizes with, IEA | located in, ISS
- NDC80 (NDC80 kinetochore complex component): is active in, IEA | located in, IEA

Genes annotated directly: is active in, IBA | located in, IEA (83):
BBS1, CCDC38, NDEL1, C10orf90, TUBD1, PDE4DIP, CEP57, CCDC77, CNTROB, HOOK3, LRRC45, IFT20, CROCC, SPATC1L, AURKA, DYNC1LI1, CEP295, LUZP1, CETN1, NINL, TUBG2, HOOK2, CCDC28B, CEP85L, TTC12,
ALMS1, MAP10, A0A8I3PA33, CPAP, CDC14A, IFT25, HOOK1, HEPACAM2, WRAP73, CCDC88C, PLK1, MPLKIP, SPMIP4, LOC119868745, PLK3, SSNA1, SAC3D1, SDCCAG8, CCDC116, CEP85, CEP78, CEP126, XRCC2, CCDC15, SASS6,
HAUS5, CSPP1, NEK2, ARHGEF10, BRSK1, MAP3K11, NEDD1, NUMA1, A0A8I3NQX9, CEP164, PPP2R3C, CEP135, NIN, CKAP5, CEP97, CEP250, NME7, CEP43, CCDC88A, CEP83, ZFYVE26, AKNA, CEP20, ALS2, KIAA0586,
CCP110, KIF2B, DISC1, CEP152, OFD1, CEP44, DYNC1LI2, CEP19

Genes annotated directly: located in, IEA (303):
PRKAR1A, BBS7, SLC1A4, DCLRE1B, NEK6, CEP350, RRP7, TESK1, CRMP1, NR3C1, TUBGCP5, CEP112, DCTN1, H2AX, PPP1R35, KIF2A, TUBE1, TTC28, SSX2IP, TAPT1, USP50, ECPAS, CCDC81, SLMAP, PSEN1,
DTL, RGCC, NFS1, RPGRIP1L, TTLL5, PLK4, MYO18B, TP63, ENTR1, TXNDC9, ATF5, MPHOSPH9, TCHP, A0A8I3N044, POC1A, MVB12A, SGO1, MAPK1, FBF1, CEP68, IFT57, CEP41, CDIP1, KIFAP3, MAP2K1,
KAT2B, PLK2, SLF1, ILK, NEK8, DCTN5, CDC16, STIL, QTRT1, USP33, LRWD1, TUBGCP4, EFHC1, IFT54, IFT140, EXOC4, DYNC2LI1, NUDCD2, CHD4, IST1, DYNC2I2, KIAA0753, TCP1, UVRAG, TUBGCP2,
SPAST, GIT1, KIZ, PDCD6IP, CEP57L1, FAM110B, TMUB1, CCT5, NCKAP5L, CCDC141, CIB1, CDC42, KIF15, RANBP1, TBCD, TPGS1, IFT74, GNAI3, ODF2, NUP62CL, MZT1, MARK4, ODF1, IFT56, KIFC3,
CEP162, HAUS8, CCSAP, SKI, ZFYVE19, WDR62, IFT38, WDR35, KIF3B, PAFAH1B1, LZTS2, PCLAF, ACTR1A, UBR4, RABEP2, DYNC1H1, CEP55, ALPK1, RILPL2, DCAF12, DZIP1, TBC1D31, KMT2E, DYNLL1, TBCCD1,
PLK5, CDK2, LOC102152698, FIGN, UXT, A0A8I3P4P5, CCNF, FSD1, SRPX, HASPIN, KIF20B, CYLD, GNAI1, CEP290, CDC20, OBSL1, MKKS, PKHD1, DIAPH1, CEP72, LOC100682736, FLCN, MKS1, CDKL5, RAB11FIP3,
DYNLL2, CEP70, CCT8, CCDC22, CDK5RAP3, AHI1, BICD1, KLHL21, MARCKS, CEP95, A0A8I3PQH9, RGS14, NDRG1, CCDC85B, PPP2R5A, LIMK2, PCNT, C2CD3, TRIM69, LATS2, MAK, NEK7, CADPS2, A0A8I3MHE3, HDAC6,
CLIP1, PROCR, PIBF1, SPATC1, MIB1, TTC8, AKAP9, SCYL1, TUBGCP3, NPHP4, AXIN2, RTTN, NPM1, CCDC61, SNCG, IFT22, NDN, KAT2A, FBXL7, WRN, MAD1L1, IFT27, LOC475831, KIAA1217, AUNIP,
TMEM67, CLASP2, TEX12, CHD3, NUP62, CDK1, PPP4R3B, GLI2, MCPH1, PPP1R42, RABGAP1, HAUS6, CCDC187, CCDC88B, FAM161A, ARL2BP, ODF2L, ESPL1, SKA1, BIRC7, MAPRE1, CEP89, HYLS1, A0A8I3NPG2, CDC25B,
GEN1, ATM, IFT80, KATNA1, BBS4, KIFC1, LATS1, DCTN4, CTDP1, CEP120, CNTRL, CCDC13, FAM110A, DNAI1, WDR90, HNRNPU, SPICE1, TENT5C, CCT4, IFT88, CLASP1, MAP7D2, SKA3, ROCK2, ARL3,
CC2D1A, PCNA, CDK5RAP2, MZT2B, TEDC2, RILPL1, VPS4A, CDK6, CLIC4, NUBP2, IFT81, PARD6A, SPDL1, MAP1S, POC5, TOPBP1, CEP170, RASSF7, DCAF1, CFAP96, USP20, PSKH1, DHX9, RASSF1, FLII,
MLLT11, NDE1, KATNB1, SEPTIN1, GSK3B, YES1, TRAF5, HAUS2, CKAP2L, LRRCC1, HMMR, A0A8I3P0X2, TUBGCP6, KLHL22, CUL7, APC, ACTR1B, A0A8I3S7W7, RAD51, CNTLN, RAB3IP, PRKACA, CENATAC, KATNAL1, ARL2,
NSFL1C, UBXN2B, RAD18

Genes annotated directly: colocalizes with, IEA (11):
- ATF4 (activating transcription factor 4)
- ATP6V0D1 (ATPase H+ transporting V0 subunit d1)
- CAMSAP3 (calmodulin regulated spectrin associated protein family member 3)
- CIRSR (corepressor of RBPJ and splicing regulator)
- ATP6V1D (ATPase H+ transporting V1 subunit D)
- MTUS2 (microtubule associated scaffold protein 2)
- CAMSAP2 (calmodulin regulated spectrin associated protein family member 2)
- CEP131 (centrosomal protein 131)
- RELB (RELB proto-oncogene, NF-kB subunit)
- ABRAXAS2 (abraxas 2, BRISC complex subunit)
- DYNLT2B (dynein light chain Tctex-type 2B)

Genes annotated directly: part of, IEA (4):
- HAP1 (huntingtin associated protein 1)
- ITSN2 (intersectin 2)
- GLE1 (GLE1 RNA export mediator)
- ZNF365 (zinc finger protein 365)

Genes annotated directly: is active in, IBA (15):
- A0A8I3NMZ8
- A0A8I3NQY1
- A0A8I3PK56
- A0A8I3PNY6
- A0A8I3PTW6
- A0A8I3S0P8
- AURKB (aurora kinase B)
- AURKC (aurora kinase C)
- CETN2 (centrin 2)
- CETN4 (centrin 4)
- GPATCH11 (G-patch domain containing 11)
- KIF2C (kinesin family member 2C)
- LOC100684434 (aurora kinase A-like)
- LOC119867156 (aurora kinase B-like)
- TACC1 (transforming acidic coiled-coil containing protein 1)

Genes annotated directly: is active in, IEA (5):
- FBXO41 (F-box protein 41)
- DTX4 (deltex E3 ubiquitin ligase 4)
- MARCHF7 (membrane associated ring-CH-type finger 7)
- STK3 (serine/threonine kinase 3)
- TRIM32 (tripartite motif containing 32)

Genes annotated directly: colocalizes with, IEA | located in, IEA (6):
- DYNC2I1 (dynein 2 intermediate chain 1)
- NEK9 (NIMA related kinase 9)
- PCM1 (pericentriolar material 1)
- PHF1 (PHD finger protein 1)
- RBBP6 (RB binding protein 6, ubiquitin ligase)
- TRIP4 (thyroid hormone receptor interactor 4)

Genes annotated directly: located in, ISS; IEA (5):
- GNAI2 (G protein subunit alpha i2)
- HSPA1A (heat shock protein 70)
- MASTL (microtubule associated serine/threonine kinase like)
- RPGR (retinitis pigmentosa GTPase regulator)
- TP53 (tumor protein p53)

Further genes annotated to more specific terms (35):
- A0A8I3PHH5
- ALDOA (aldolase, fructose-bisphosphate A)
- ALDOB (aldolase, fructose-bisphosphate B)
- BBS2 (Bardet-Biedl syndrome 2)
- BBS5 (Bardet-Biedl syndrome 5)
- CCDC112 (coiled-coil domain containing 112)
- CCDC14 (coiled-coil domain containing 14)
- CCDC18 (coiled-coil domain containing 18)
- CCDC57 (coiled-coil domain containing 57)
- CENPU (centromere protein U)
- CEP63 (centrosomal protein 63)
- CFAP263 (cilia and flagella associated protein 263)
- CFAP53 (cilia and flagella associated protein 53)
- CSTPP1 (centriolar satellite-associated tubulin polyglutamylase complex regulator 1)
- DLGAP5 (DLG associated protein 5)
- EXOC7 (exocyst complex component 7)
- FAM184A (family with sequence similarity 184 member A)
- FNIP2 (folliculin interacting protein 2)
- KIRREL2 (kirre like nephrin family adhesion molecule 2)
- LCK (LCK proto-oncogene, Src family tyrosine kinase)
- LOC119868017 (putative methyltransferase C9orf114)
- LRRC49 (leucine rich repeat containing 49)
- MCRS1 (microspherule protein 1)
- MICALL1 (MICAL like 1)
- MISP (mitotic spindle positioning)
- PATJ (PATJ crumbs cell polarity complex component)
- PIK3R5 (phosphoinositide-3-kinase regulatory subunit 5)
- SAXO6 (stabilizer of axonemal microtubules 6)
- SEH1L (SEH1 like nucleoporin)
- SPAG5 (sperm associated antigen 5)
- SPOUT1 (SPOUT domain containing methyltransferase 1)
- TLN1 (talin 1)
- TNKS2 (tankyrase 2)
- TRAT1 (T cell receptor associated transmembrane adaptor 1)
- ZMYND10 (zinc finger MYND-type containing 10)

GO term: centrosome
A structure comprised of a core structure (in most organisms, a pair of centrioles) and peripheral material from which a microtubule-based structure, such as a spindle apparatus, is organized. Centrosomes occur close to the nucleus during interphase in many eukaryotic cells, though in animal cells it changes continually during the cell-division cycle.
Identifier: GO:0005813
Parent terms: is a microtubule organizing center
Child terms with annotated genes: pericentriolar material (15); spindle pole centrosome (10); centriolar satellite (60)
